BIOCARTA_GH_PATHWAY
Rattus norvegicus, MSigDB C2, Enrichment Map gene sets

Note: members projected from human orthologs

Genes (25):
Ghr, Grb2, Hnf1a, Hras, Insr, Irs1, Jak2, Map2k1, Mapk1, Mapk3, Pik3cg, Pik3r1, Plcg1, Prkca, Prkcb, Ptpn6, Raf1, Rps6ka1, Shc1, Slc2a4, Socs1, Sos1, Srf, Stat5a, Stat5b
